# Salla disease

Organism: Homo sapiens
Source: Enrichr library Rare Diseases AutoRIF Gene Lists
Set type: genes associated with a disease
Resource: https://amp.pharm.mssm.edu/geneshot/

Genes (58):
ABO, AFP, AGA, AIF1, APOE, ASAH1, BCR, C3, C4B, C5, C7, CD33, CD36, CHAD, CLN3, COIL, CTNS, CTSA, CTSD, EPO, F2, FGG, FOS, GAL, GBA1,
GLB1, GNE, HEXA, HEXB, IDS, LAMP2, LPA, LTA, MARS1, MBP, MSC, MUC1, NAGA, NEU1, NEU2, NEU3, NEU4, NLRP3, PIP, POPDC1, PPT1, PRKN, RIPK2, SCARB2, SLC17A5,
SLC35A1, SMPD1, SRI, STAR, TG, TP53, VMA21, VMA22
